Organism: Homo sapiens
Source: miEAA, TransmiR Transcription factors precursor

microRNAs (1):
hsa-mir-4485

microRNA set: TCF7L1
